Relations of Homo sapiens AGL in MSigDB transcription factor motif sets, through Pathway Commons

AGL has its expression controlled by ELF2; ELK1; ETV7; FOXO4; GABPA; GABPB1; GABPB2; SRF; STAT1; TCF3; ZHX2.